# ZNF414 (zinc finger protein 414)

Organism: Homo sapiens
Source: ChEA3 tissue library, cervix
Content: genes co-expressed with the factor in samples of this tissue

Co-expressed genes (300):
PTGIR, RP11-38O23.4, BTBD9, ARID3A, DPPA4, PCDH9, ZNF688, SHOX, CSF2RA, HEPACAM, RP11-354K4.1, KLLN, FBXO48, AICDA, SYT14, CNKSR2, RP11-217O12.1, CELF4, DAW1, KCNJ3, GABBR2, PARD6B, CD47, HS3ST3B1, CRB1,
MARVELD2, CCR4, MARVELD3, CABYR, MORN3, TRMT9B, RSRC1, PEAK3, RP11-93O17.2, RBFOX3, LANCL3, RPS6KA6, ZNF280B, SLC3A1, SLC29A4, VRK3, RP11-451G4.2, SDC3, HIF3A, NANOG, CRPPA, EYA1, RP11-503N18.5, RHD, NEK5,
C16orf54, STAG2, SCRG1, RP11-154D6.2, RP5-994D16.11, ATP8A2, GPR85, COMP, SLC15A1, RPGRIP1, DPP6, MMACHC, RP4-569D19.5, RHOXF2B, AARS1P1, ABC12-47043100G14.2, ABC9-43961700F1.1, ABCB10P1, ABHD17AP8, AC002127.2, AC004386.3, AC004866.1, AC005042.1, AC005176.3, AC005357.1,
AC005626.3, AC006070.12, AC006133.3, AC006133.7, AC006328.1, AC006335.10, AC006335.6, AC006366.3, AC006390.4, AC006445.1, AC006499.9, AC006987.5, AC006989.2, AC007115.3, AC007274.2, AC007274.5, AC007322.1, AC007322.3, AC007322.5, AC007322.7, AC007742.3, AC007967.3, AC007967.4, AC008173.1, AC008622.1,
AC008641.1, AC008746.10, AC008984.5, AC009121.1, AC009161.1, AC009237.13, LINC03052, AC009237.4, AC009237.5, AC009237.6, AC009491.1, AC009491.2, AC009494.3, AC009892.2, AC009892.5, AC009892.9, AC009947.2, AC009965.1, AC010086.5, AC010141.1, AC010141.4, AC010141.6, AC010141.8, AC010153.3, AC010518.2,
AC010518.3, AC010655.1, AC010731.6, AC011233.2, AC011380.1, AC011998.2, AC012005.2, AC012075.1, AC012363.1, AC013269.5, AC013442.1, AC016694.2, AC016734.1, AC016907.2, AC016991.1, AC017019.1, AC018880.2, AC018892.8, AC018902.1, AC019185.3, AC022210.1, AC023128.2, AC023274.4, AC023274.6, AC024361.1,
AC026449.1, AC037482.2, AC053503.2, AC055866.1, AC062016.1, AC063956.1, AC063956.2, AC068135.1, AC068287.1, AC069499.1, AC073130.2, AC078899.4, AC079767.3, AC083939.1, AC084121.14, AC087499.8, AC087651.1, AC087651.2, AC091069.1, AC091304.1, AC092421.1, AC092601.1, AC092628.3, AC097463.2, AC098784.1,
AC103563.2, AC103563.6, AC104389.1, AC104389.2, AC104581.1, AC105009.1, AC106883.1, AC114755.2, AC126407.1, AC127391.3, AC133104.2, AC136896.2, AC151960.1, ACTR3BP1, ACTR3BP6, AE000659.41, AE000660.21, AF196972.10, AF228730.13, AF254982.2, AGGF1P5, AGGF1P6, AGKP1, AL049872.1, AL135842.1,
AL138751.1, AL158839.1, AL162426.1, AL356135.1, AL645922.1, ALDH7A1P3, ALDH7A1P4, AMELY, AP000244.11, AP000350.8, AP000435.3, AP000457.2, AP000567.27, AP001506.1, AP001888.1, APOBEC3AP1, ARAFP1, ARAFP3, ARL2BPP8, ARSDP1, ARSFP1, ATG4AP1, ATP5F1AP8, ATP5F1EP1, ATP5MGP5,
ATP6V0E1P4, AZU1P1, BNIP3P18, BNIP3P2, BNIP3P23, BNIP3P31, BNIP3P34, BPY2, BPY2B, BPY2C, BPY2DP, BRK1P2, LINC02914, C1QL1P1, CDRT15P5, C2orf69P3, C2orf69P4, CDRT15P2, CDX4, CDY1, CDY10P, CDY11P, CDY12P, CDY13P, CDY14P,
CDY15P, CDY17P, CDY18P, CDY19P, CDY1B, CDY20P, CDY22P, CDY23P, CDY2A, CDY2B, CDY3P, CDY4P, CDY5P, CDY6P, CDY8P, CDY9P, CEACAMP3, CFTRP1, CFTRP2, CFTRP3, CH17-184J24.2, CH17-184J24.3, CH17-184J24.4, CH17-212P11.6, CH17-220P3.1,
CH17-220P3.2, CH17-220P3.3, CH17-223I5.1, CH17-223I5.10, CH17-223I5.7, CH17-60O17.1, CH17-60O17.6, CHEK2P4, CLUHP1, CLUHP2, CNN2P11, COX5BP8, COX6CP8, CR753845.1, CRB3P1, CRYGA, CRYGFP, CSN1S2AP, CSN2, CST12P, CST2P1, CST9LP1, CT476828.1, CT476828.10, CT476828.12
